# Ig

Organism: Homo sapiens
Source: Enrichr library Pfam InterPro Domains
Set type: genes whose proteins contain a domain or belong to a family
Resource: ftp://ftp.ebi.ac.uk/pub/databases/interpro/

Genes (197):
TYRO3, IL1R1, FCRL5, UNC5D, ADAMTSL3, KIR3DP1, DSCAM, CNTN5, PSG3, IPR013151, CNTN3, LRIT1, FGFR3, HEPACAM2, PVR, IGLON5, IGSF9B, NEGR1, HSPG2, BSG, PTGFRN, IGSF11, PECAM1, FCRL4, NECTIN1,
MERTK, CD4, ALCAM, SEMA3E, MALT1, CNTN4, MDGA2, AMIGO2, SIGLEC7, ICAM5, VSIG4, CADM3, IL36R, AMIGO1, FGFRL1, FCGR2C, MDGA1, PTPRD, PSG2, FCRL2, CEACAM20, NTRK3, NECTIN2, FCRL3, KIR3DL2,
VSIG2, NRCAM, PDGFRB, TIE1, IL11RA, LRIG2, ADGRF5, CD276, KIR2DL3, CD200, FCGR1A, KIR3DL1, PTPRM, SIGLEC5, FGFR4, FLT1, JAM2, CNTN1, FCRLA, ICAM3, IL6R, SIGLEC14, CEACAM21, FGFR2, FCGR3B,
CEACAM1, HMCN1, SEMA3B, BCAM, KIR2DS4, SIGLEC6, FCER1A, IGDCC4, TMIGD2, CD33, LSAMP, SEMA4D, IGSF3, SIRPG, LILRA4, L1CAM, PDGFRL, IL33R, NPTN, F11R, FLT4, KIR2DL5A, PDGFRA, LILRB5, FSTL5,
FCGR1BP, LILRB2, SIGLEC12, LAG3, IGSF9, VSIG1, FGFR1, FCMR, AGER, GP6, PAPLN, LILRA2, CD22, SIGLEC8, LILRB1, IGSF21, BOC, KIR2DS2, KIR2DS1, PSG1, SEMA3G, NFASC, VSTM2L, IGSF10, NEO1,
LILRA3, IL1RAPL2, OPCML, CLMP, EMB, IL1R2, KIT, MFAP3, THY1, HLA-DMB, SIGLEC1, KIR2DS3, TMIGD1, CNTN6, VSTM4, MYOM3, LILRB4, TTN, PTK7, MAG, PSG8, NPHS1, SDK1, CD101, DSCAML1,
FCGR2B, PTPRK, FLJ20674, SEMA3F, OBSCN, JAM3, VCAM1, PSG7, IGDCC3, CSF1R, CNTN2, CEACAM8, LILRA6, SIGLEC10, CDON, NCAM2, FCGR3A, HEPACAM, LRRC4, KIR3DX1, LILRA1, HNT, NCAM1, SCN1B, FSTL4,
CEACAM5, CNTFR, CEACAM16, PSG5, MCAM, FCRL6, PSG9, FCAR, ADGRA3, PSG6, FLT3, GPA33, CHL1, BTLA, NECTIN4, FCRL1, KIR3DL3, LILRA5, IL1RAPL1, NRG1, SEMA3A, CADM1
